Organism: Homo sapiens
Source: Harmonizome dataset HMDB Metabolites of Enzymes
Set type: metabolite
Association: protein-metabolite associations by manual literature curation
Measurement: association by literature curation

Genes (34):
APOA1, APOA4, APOA5, APOB, APOC3, APOE, CD36, CEL, CES1, CETP, CPT1A, CPT1B, CPT2, DGAT1, DGAT2, LIPA, LIPC, LIPE, LIPF, LIPG, LPL, MGLL, MOGAT1, MOGAT2, MOGAT3,
MTTP, P4HB, PLB1, PNLIP, PNLIPRP1, PNLIPRP2, PNPLA3, PNPLA4, SLC27A1

Gene set: TG(22:1(13Z)/20:1(11Z)/22:6(4Z,7Z,10Z,13Z,16Z,19Z))
Link: http://www.hmdb.ca/metabolites/HMDB51610
